abnormal dorsal-ventral axis patterning
Mus musculus, Mouse Genome Informatics, Mammalian Phenotype annotations of single-gene genotypes

anomaly in the development or formation of the axis that runs from the front to the back surface of the body

Identifier: MP:0001704
Synonyms: abnormal back-front patterning
Parent terms: is a abnormal developmental patterning

Genes whose perturbation gives this phenotype (22):
- C2cd3 (C2 calcium-dependent domain containing 3): C2cd3<hty>/C2cd3<hty> PMID:19004860; C2cd3<Gt(AG0177)Wtsi>/C2cd3<Gt(AG0177)Wtsi> PMID:19004860
- Ccp110 (centriolar coiled coil protein 110): Ccp110<tm1.2Asw>/Ccp110<tm1.2Asw> PMID:26965371
- Cdk20 (cyclin dependent kinase 20): Cdk20<tm1.1Jegg>/Cdk20<tm1.1Jegg> PMID:28817564
- Chmp5 (charged multivesicular body protein 5): Chmp5<tm1Gho>/Chmp5<tm1Gho> PMID:16567502
- Fkbp8 (FK506 binding protein 8): Fkbp8<tm1Tili>/Fkbp8<tm1Tili> PMID:15105374; Fkbp8<Gt(OST287985)Lex>/Fkbp8<Gt(OST287985)Lex> PMID:18003640
- Furin (furin, paired basic amino acid cleaving enzyme): Furin<tm1Ajmr>/Furin<tm1Ajmr> PMID:9811571
- G3bp1 (G3BP stress granule assembly factor 1): G3bp1<tm1Tazi>/G3bp1<tm1Tazi> PMID:16166649
- Gata4 (GATA binding protein 4): Gata4<tm1Jml>/Gata4<tm1Jml> PMID:9136932; Gata4<tm1Eno>/Gata4<tm1Eno> PMID:9136933; Gata4<tm1.2Wtp>/Gata4<tm1.2Wtp> PMID:15464586
- Gpr161 (G protein-coupled receptor 161): Gpr161<tm1Lex>/Gpr161<tm1Lex> PMID:23332756
- Grhl3 (grainyhead like transcription factor 3): Grhl3<ct>/Grhl3<ct> PMID:1782873
- Intu (inturned planar cell polarity protein): Intu<tm1.2Aliu>/Intu<tm1.2Aliu> PMID:20067783
- Lmbrd1 (LMBR1 domain containing 1): Lmbrd1<tm1.1Bvs>/Lmbrd1<tm1.1Bvs> PMID:27061115
- Nf2 (neurofibromin 2): Nf2<tm1Tyj>/Nf2<tm1Tyj> PMID:9171370
- Ovol2 (ovo like zinc finger 2): Ovol2<tm1Xdai>/Ovol2<tm1Xdai> PMID:16423343
- Pbx1 (pre B cell leukemia homeobox 1): Pbx1<tm1Mlc>/Pbx1<tm1Mlc> PMID:11566859
- Shh (sonic hedgehog signaling molecule): Shh<tm1Chg>/Shh<tm1Chg> PMID:8837770; Shh<tm1Chg>/Shh<tm1Chg> PMID:15105374; Shh<Dsh>/Shh<tm1Chg> PMID:15841179
- Sufu (SUFU negative regulator of hedgehog signaling): Sufu<tm1Aeb>/Sufu<tm1Aeb> PMID:16155214
- Tfap2a (transcription factor AP-2, alpha): Tfap2a<tm1Will>/Tfap2a<tm1Will> PMID:8622766
- Tfap2c (transcription factor AP-2, gamma): Tfap2c<tm1Will>/Tfap2c<tm1Will> PMID:12015300
- Tmem67 (transmembrane protein 67): Tmem67<tm1Dgen>/Tmem67<tm1Dgen> PMID:23283079
- Usp8 (ubiquitin specific peptidase 8): Usp8<tm1.2Kpk>/Usp8<tm1.2Kpk> PMID:17452457
- Yap1 (yes-associated protein 1): Yap1<tm1Smil>/Yap1<tm1Smil> PMID:16354681
